CCL3 (Homo sapiens): relations recorded in curated interaction databases

CCL3 interacts with ABHD15 (BioGRID) [PMID 33961781]; ACKR2 (HPRD) [PMID 9405404]; ADAMTS1 (BioGRID) [PMID 33961781]; ADAMTS15 (BioGRID) [PMID 33961781]; ADAMTS17 (BioGRID) [PMID 33961781]; ADAMTS2 (BioGRID) [PMID 33961781]; AGRN (BioGRID) [PMID 33961781]; AMZ2 (BioGRID) [PMID 33961781]; ANGEL2 (BioGRID) [PMID 33961781]; ARHGAP32 (BioGRID) [PMID 33961781]; ARSB (BioGRID) [PMID 33961781]; B3GLCT (BioGRID) [PMID 33961781]; B4GALT1 (BioGRID) [PMID 33961781]; B4GALT3 (BioGRID) [PMID 33961781]; B4GALT4 (BioGRID) [PMID 33961781]; B4GALT5 (BioGRID) [PMID 33961781]; B4GALT6 (BioGRID) [PMID 33961781]; B4GALT7 (BioGRID) [PMID 33961781]; BCHE (BioGRID) [PMID 33961781]; BMP1 (BioGRID) [PMID 33961781]; C1GALT1 (BioGRID) [PMID 33961781]; CACHD1 (BioGRID) [PMID 33961781]; CCDC8 (BioGRID) [PMID 33961781]; CCL4 (BioGRID/HPRD) [PMID 11278300]; CCR1 (DIP/HPRD) [PMID 7545673, 7622448, 8530354, 9115216, 9169459, 9207005 and 6 more].
CCL3 interacts with CCR3 (DIP/HPRD) [PMID 7594543, 7622448]; CCR4 (BioGRID/HPRD) [PMID 8573157]; CCR5 (DIP/BioGRID/HPRD) [PMID 9169459, 9334377, 9468473, 10477718, 11700073]; CCZ1 (BioGRID) [PMID 33961781]; CCZ1B (BioGRID) [PMID 33961781]; CD55 (BioGRID) [PMID 33961781]; CDKN2AIP (BioGRID) [PMID 33961781]; CDKN2AIPNL (BioGRID) [PMID 33961781]; CEBPB (IntAct/HPRD) [PMID 9885903, 20702408]; CEMIP2 (BioGRID) [PMID 33961781]; CHID1 (BioGRID) [PMID 33961781]; CHPF2 (BioGRID) [PMID 33961781]; CHST7 (BioGRID) [PMID 33961781]; CHSY1 (BioGRID) [PMID 33961781]; CHSY3 (BioGRID) [PMID 33961781]; CILP2 (BioGRID) [PMID 33961781]; CNTNAP1 (BioGRID) [PMID 33961781]; COCH (BioGRID) [PMID 33961781]; COL18A1 (BioGRID) [PMID 33961781]; COL4A2 (BioGRID) [PMID 33961781]; CRISPLD1 (BioGRID) [PMID 33961781]; CTSV (BioGRID) [PMID 33961781]; CXCR5 (DIP) [PMID 9312096, 11470772]; DAG1 (BioGRID) [PMID 33961781]; DDX28 (BioGRID) [PMID 33961781].
CCL3 interacts with DHFR2 (BioGRID) [PMID 33961781]; DIPK2A (BioGRID) [PMID 33961781]; DNLZ (BioGRID) [PMID 33961781]; EBF1 (IntAct) [PMID 33179750]; EBF3 (IntAct) [PMID 33179750]; EDIL3 (BioGRID) [PMID 33961781]; EGFL7 (BioGRID) [PMID 33961781]; ELK4 (IntAct) [PMID 33179750]; EMILIN2 (BioGRID) [PMID 33961781]; EMILIN3 (BioGRID) [PMID 33961781]; EOGT (BioGRID) [PMID 33961781]; EPHB4 (BioGRID) [PMID 33961781]; EXT1 (BioGRID) [PMID 33961781]; EXTL2 (BioGRID) [PMID 33961781]; FAM120A (BioGRID) [PMID 33961781]; FAM120C (BioGRID) [PMID 33961781]; FJX1 (BioGRID) [PMID 33961781]; FKRP (BioGRID) [PMID 33961781]; FLT1 (BioGRID) [PMID 33961781]; FOXM1 (BioGRID) [PMID 33961781]; FUT8 (BioGRID) [PMID 33961781]; GALNS (BioGRID) [PMID 33961781]; GALNT16 (BioGRID) [PMID 33961781]; GALNT18 (BioGRID) [PMID 33961781]; GALNT2 (BioGRID) [PMID 33961781].
CCL3 interacts with GALNT6 (BioGRID) [PMID 33961781]; GALNT7 (BioGRID) [PMID 33961781]; GDF11 (BioGRID) [PMID 33961781]; GLCE (BioGRID) [PMID 33961781]; H6PD (BioGRID) [PMID 33961781]; HAPLN3 (BioGRID) [PMID 33961781]; HPSE (BioGRID) [PMID 33961781]; HS3ST2 (BioGRID) [PMID 33961781]; HS3ST3B1 (BioGRID) [PMID 33961781]; HS6ST1 (BioGRID) [PMID 33961781]; ICAM4 (BioGRID) [PMID 33961781]; IDE (IntAct) [PMID 20959807]; INHBE (BioGRID) [PMID 33961781]; KAT7 (BioGRID) [PMID 33961781]; KIAA0319L (BioGRID) [PMID 33961781]; KRBA1 (BioGRID) [PMID 33961781]; LAMA1 (BioGRID) [PMID 33961781]; LAMA4 (BioGRID) [PMID 33961781]; LAMA5 (BioGRID) [PMID 33961781]; LAMB1 (BioGRID) [PMID 33961781]; LAMB2 (BioGRID) [PMID 33961781]; LAMC1 (BioGRID) [PMID 33961781]; LARGE1 (BioGRID) [PMID 33961781]; LARGE2 (BioGRID) [PMID 33961781]; LARP4 (BioGRID) [PMID 33961781].
CCL3 interacts with LARP4B (BioGRID) [PMID 33961781]; LINGO1 (BioGRID) [PMID 33961781]; LOXL1 (BioGRID) [PMID 33961781]; LRRC24 (BioGRID) [PMID 33961781]; LTBP1 (BioGRID) [PMID 33961781]; MANEAL (BioGRID) [PMID 33961781]; MAP4K4 (BioGRID) [PMID 33961781]; MAP7 (BioGRID) [PMID 33961781]; MED15 (BioGRID) [PMID 33961781]; MED8 (BioGRID) [PMID 33961781]; METRN (BioGRID) [PMID 33961781]; METRNL (BioGRID) [PMID 33961781]; METTL18 (BioGRID) [PMID 33961781]; MFGE8 (BioGRID) [PMID 33961781]; MGAT1 (BioGRID) [PMID 33961781]; MGAT5 (BioGRID) [PMID 33961781]; MMP15 (BioGRID) [PMID 33961781]; MON1B (BioGRID) [PMID 33961781]; NAF1 (BioGRID) [PMID 33961781]; NDNF (BioGRID) [PMID 33961781]; NDST1 (BioGRID) [PMID 33961781]; NKRF (BioGRID) [PMID 33961781]; NMB (BioGRID) [PMID 33961781]; NME7 (BioGRID) [PMID 33961781]; NPTX1 (BioGRID) [PMID 33961781].
CCL3 interacts with NRP2 (BioGRID) [PMID 33961781]; NTN1 (BioGRID) [PMID 33961781]; P3H3 (BioGRID) [PMID 33961781]; PAM (BioGRID) [PMID 33961781]; PATZ1 (BioGRID) [PMID 33961781]; PCOLCE2 (BioGRID) [PMID 33961781]; PCSK5 (BioGRID) [PMID 33961781]; PCYOX1L (BioGRID) [PMID 33961781]; PDF (BioGRID) [PMID 33961781]; PDGFRL (BioGRID) [PMID 33961781]; PDIA5 (BioGRID) [PMID 33961781]; PHF3 (BioGRID) [PMID 33961781]; PKP2 (BioGRID) [PMID 33961781]; PKP4 (BioGRID) [PMID 33961781]; PLTP (BioGRID) [PMID 33961781]; POFUT1 (BioGRID) [PMID 33961781]; POGLUT1 (BioGRID) [PMID 33961781]; POM121 (BioGRID) [PMID 33961781]; POM121C (BioGRID) [PMID 33961781]; PPT2 (BioGRID) [PMID 33961781]; PRSS12 (BioGRID) [PMID 33961781]; PRSS23 (BioGRID) [PMID 33961781]; PRXL2A (BioGRID) [PMID 33961781]; PTPRS (BioGRID) [PMID 33961781]; PXDN (BioGRID) [PMID 33961781].
CCL3 interacts with PXYLP1 (BioGRID) [PMID 33961781]; QSOX1 (BioGRID) [PMID 33961781]; RBMS1 (BioGRID) [PMID 33961781]; RMC1 (BioGRID) [PMID 33961781]; RPL23 (BioGRID) [PMID 33961781]; RPS4X (BioGRID) [PMID 33961781]; RPUSD4 (BioGRID) [PMID 33961781]; SEMA3C (BioGRID) [PMID 33961781]; SERPINE2 (BioGRID) [PMID 33961781]; SERPINF1 (BioGRID) [PMID 33961781]; SLCO1A2 (BioGRID) [PMID 33961781]; SLIT2 (BioGRID) [PMID 33961781]; SRGN (HPRD) [PMID 8613703]; STRBP (BioGRID) [PMID 33961781]; SULF1 (BioGRID) [PMID 33961781]; SULF2 (BioGRID) [PMID 33961781]; SUPT3H (BioGRID) [PMID 33961781]; TAF5L (BioGRID) [PMID 33961781]; TGFB1 (HPRD) [PMID 8568261]; TGIF1 (IntAct) [PMID 33179750]; TIMP3 (BioGRID) [PMID 33961781]; TNIK (BioGRID) [PMID 33961781]; TRIM11 (BioGRID) [PMID 33961781]; TXNDC16 (BioGRID) [PMID 33961781]; UBQLN1 (IntAct/BioGRID) [PMID 32296183].
CCL3 interacts with UBQLN2 (IntAct/BioGRID) [PMID 32296183]; UGT8 (BioGRID) [PMID 33961781]; VCAN (BioGRID) [PMID 33961781]; VEZT (BioGRID) [PMID 33961781]; XRCC1 (BioGRID) [PMID 33961781]; XRN2 (BioGRID) [PMID 33961781]; XYLT2 (BioGRID) [PMID 33961781]; ZFP36 (BioGRID) [PMID 21784977]; ZNF710 (IntAct) [PMID 33179750].